Organism: Homo sapiens
Source: GenCC gene-disease validity submissions

Genes (1):
- SLC25A1 (solute carrier family 25 member 1): strong (autosomal recessive, Genomics England PanelApp); strong (autosomal recessive, Labcorp Genetics (formerly Invitae)) PMID:26870663 PMID:29238895; strong (autosomal recessive, PanelApp Australia) PMID:23393310 PMID:23561848

Disease: myasthenic syndrome, congenital, 23, presynaptic
Identifier: MONDO:0032596
